Organism: Homo sapiens
Source: Enrichr library Tabula Sapiens
Set type: marker genes of a cell type
Resource: https://tabula-sapiens-portal.ds.czbiohub.org/

Genes (100):
MT-ND1, STMP1, BLVRB, GPX1, RIOK3, GABARAPL2, TPT1, SERF2, CA1, AHSP, MT-ND2, RPL21, EIF1, LGALS3, MT-ND5, MAP2K3, DCAF12, RNF10, FTH1, LYZ, HAGH, HBA2, GUK1, SLC25A37, FTL,
STRADB, FKBP8, HBD, MIMS2, MT-ND4, RPLP1, YBX1, TRIM58, MT-ATP6, C9orf78, GYPC, MT-CYB, PRDX2, MXI1, SELENBP1, EEF1A1, RBX1, SLC4A1, R3HDM4, CCNDBP1, RBM38, TSC22D3, RPS11, EIF1AY, SNX3,
ELOB, ALAS2, GSPT1, SLC25A39, BAG1, RPL41, OAZ1, YPEL3, LCN1, MT-CO2, ADIPOR1, GMPR, RPL32, BSG, EPB41, UBB, EIF1B, UBA52, ATP5F1E, HBB, FBXO7, CPEB4, TENT5C, HBA1, MT-CO1,
MT-CO3, LACRT, UBE2H, GLRX5, MT-ND3, MYL6, FIS1, BPGM, CCNI, GYPB, MARCHF8, PABPC1, RPS15, HEMGN, NCOA4, TOP1, YBX3, SNCA, SKP1, MT-ND4L, TALDO1, PDZK1IP1, MKRN1, RPS14, BNIP3L

Gene set: Eye-erythroid Lineage Cell
